GO term: primary heart field specification
Species: Macaca mulatta
Database: Gene Ontology annotations
Description: The process that results in the delineation of a specific region of the lateral mesoderm into the area which will form the primary beating heart tube. In mammals the primary heart field gives rise to the left ventricle.
Identifier: GO:0003138
Synonyms: FHS specification; first heart field specification
Parent terms: is a heart field specification
Aspect: biological process
Evidence codes: IEA electronic annotation

Genes annotated directly (2):
- WNT5A (Wnt family member 5A): involved in, IEA
- WNT11 (Wnt family member 11): involved in, IEA
